# MP:0002643 poikilocytosis

Organism: Mus musculus
Source: Enrichr library MGI Mammalian Phenotype 2017
Set type: genes associated with a phenotype

Genes (29):
- Hba (hemoglobin alpha chain complex)
- Trf (transferrin)
- Gata1 (GATA binding protein 1)
- Nckap1l (NCK associated protein 1 like)
- Jak2 (Janus kinase 2)
- Ank1 (ankyrin 1, erythroid)
- Slc4a1 (solute carrier family 4 (anion exchanger), member 1)
- Uros (uroporphyrinogen III synthase)
- Slc11a2 (solute carrier family 11 (proton-coupled divalent metal ion transporters), member 2)
- Hba-x (hemoglobin X, alpha-like embryonic chain in Hba complex)
- Bnip3l (BCL2/adenovirus E1B interacting protein 3-like)
- Foxp3 (forkhead box P3)
- Lig1 (ligase I, DNA, ATP-dependent)
- Spta1 (spectrin alpha, erythrocytic 1)
- Hbb-b1 (hemoglobin, beta adult major chain)
- Hbb (hemoglobin beta chain complex)
- Rasa3 (RAS p21 protein activator 3)
- Add2 (adducin 2)
- Prdx1 (peroxiredoxin 1)
- Arid4a (AT-rich interaction domain 4A)
- Nek1 (NIMA (never in mitosis gene a)-related expressed kinase 1)
- Pdgfrb (platelet derived growth factor receptor, beta polypeptide)
- Sptb (spectrin beta, erythrocytic)
- Nfe2l2 (nuclear factor, erythroid derived 2, like 2)
- Hba-a1 (hemoglobin alpha, adult chain 1)
- Atp4a (ATPase, H+/K+ exchanging, gastric, alpha polypeptide)
- Klf1 (Kruppel-like transcription factor 1 (erythroid))
- Nprl3 (nitrogen permease regulator-like 3)
- Exoc6 (exocyst complex component 6)
